Organism: Homo sapiens
Source: ChEA3 tissue library, retina
Content: genes co-expressed with the factor in samples of this tissue

Co-expressed genes (300):
ZNF542P, ZNF333, ZNF493, ZNF285, TCEANC, THUMPD1, ZNF649, VCF2, KRABD5, ZNF546, HEMK2, ZNF430, ZNF334, ZNF480, ZNF599, ZDHHC15, ZNF568, ZNF529, NELL1, GPR137C, SEPTIN7P2, MTCO1P51, ZNF419, TPPP2, PDE1B,
OR2T27, MTND4P8, SPEF2, MTND1P15, ZNF225, ZNF44, ZNF506, EIF4BP4, MTND1P28, ARL10, IGHV3-16, GSTA12P, RP11-638I8.1, SPATA31D2P, AR, CHST9, MTND5P35, SIGLEC17P, SSX2, DNAH8, SLC35A5, MOBP, TMCO5B, MTCO3P7, CDKL3,
MTND5P16, LINS1, MUC17, ZNF383, ZNF793, ZNF840P, WDR93, SEL1L2, OR4D9, ZNF382, ADCY10, TNIP3, COL28A1, ZNF439, BCL6B, LALBA, AC008565.1, ZSCAN30, ZNF780A, USP33, ANKRD26P1, JAML, MOSPD2, JAM2, SPTA1,
ATP5PDP1, RP11-12D24.6, CLEC9A, ZNF470, MS4A18, MTND5P3, UMOD, RP11-1003J3.1, ARPP21, MAB21L4, ANGPT4, RIC3, PGLYRP4, MTND5P13, ZFP14, ADGRF2P, MTCO3P4, LRRC57, SCD5, THAP12P9, DRC5, STOML3, MTCO2P21, ZNF549, HNRNPCP9,
MTCO1P11, MTND4P35, TEX9, RP11-342M3.2, KPNA5, ADGRE4P, IGHVII-51-2, OFD1P12Y, ZNF585A, FGF13, MTND5P9, MAB21L3, SPATA31D4, MROH2B, MTCYBP16, WDR87, RP11-339A11.1, MS4A14, ZNF766, RP3-393P12.1, IL23R, MTATP6P7, CYP2B7P, MTND5P10, ZNF829,
BMS1P17, FGR, ZNF429, SLC25A36P1, PACRGL, CSN2, MTND4P22, MTND1P20, TM2D3, ZNF814, ZNF100, LLNLF-187D8.1, DACT3, RGPD3, MTCO3P39, UBTFL1, ORC4, RAB9AP5, TRBV29-1, HTN3, ELMO2P1, CCL4, CYP2C9, ZNF224, MTND6P16,
KCNK10, DNAH6, CFAP61, LRRC37A9P, MTCO3P13, DEFB116, ZNF774, ALG9, DYTN, TCHHL1, MTND5P27, MDH1B, BLOC1S6, AL138479.3, KIR2DL3, TPTE2P6, ZNF765, IRAG2, GIMAP8, ATP9B, DNAAF4, CDKL5, LHFPL7, HMGB1P17, ZNF788P,
MTATP6P4, EFCAB12, GSDMB, AL356289.1, AC079248.1, SPEM1, ZNF286B, MTCO3P38, MTND5P24, OR10H4, CYP4F11, ABCA9, SMR3A, RP11-271K11.5, HTN1, RP11-113C12.4, IGHV3-50, TMEM45A, MTND5P32, ZNF630, SRARP, OR7E99P, GRIN2B, HRG, CD34,
RP11-40H19.1, RP5-908D6.1, DDX4, VSIG1, TRPM8, CACNA1A, MZB1, CEP43, TESPA1, SPATA31D5P, CEP63, TSPY3, OR56B1, SULT2A1, RNASE9, UTS2B, TRPM6, TBC1D32, HERC2P9, MTATP6P17, RP11-526A4.1, ZNF471, OR9I3P, CTD-2623N2.3, CUX2P1,
GARRE1, GMFG, SKINT1L, RNASE13, CNR2, RP11-61D1.3, MTND2P6, ZNF200, MTCO2P5, MTND6P14, MTND6P19, ATXN3, CD1E, CHIAP2, CUL4AP1, RP11-286H14.1, NXPE1, DNAL1, OR4N2, ZNF19, RP11-455G16.1, TARDBPP2, OR13C7, ARHGAP15, MTCO2P31,
TRGV8, XCR1, AC026150.6, PECAM1, FSD2, EFHC1, ACADSB, TBC1D8B, KRTAP3-4P, C12orf76, RP11-846F4.6, AC130464.1, RP11-249L12.1, LPA, SHROOM4, SFTPB, CD40LG, EPB41L4A, GSTM2, SLFN12L, TAT, OR1S2, OFD1P5Y, OR52J1P, MTCO3P24,
CTC-281F24.3, LRTOMT, CYP11A1, ERICH3, ECSCR, SERTAD4BP, SHE, RP11-167N24.3, GABRP, OR10J9P, OR4A14P, GIMAP5, LYRM7, ZNF675, TMCO5A, CD1A, SSX3, TVP23A, EGR3, OR11J5P, USP32P1, TUBAP1, RP11-483E23.2, ANKRD20A8P, H2ACP1

Transcription factor: ZNF583 (zinc finger protein 583)
